Acquired Immunodeficiency Syndrome
Homo sapiens, miEAA, HMDD precursor

microRNAs (6):
- hsa-mir-150
- hsa-mir-198
- hsa-mir-223
- hsa-mir-27b
- hsa-mir-29a
- hsa-mir-29b-1
